Transcription factor: ZNF530 (zinc finger protein 530)
Species: Homo sapiens
Database: ChEA3 tissue library, colon
Content: genes co-expressed with the factor in samples of this tissue

Co-expressed genes (300):
SNTN, RP11-462B18.1, CYP46A1, OR7A5, RGSL1, RP11-483G21.3, FBXW12, CTD-2554C21.2, CCDC38, NDE1P2, DYNAP, RHD, FAM186A, WHAMMP2, FAM74A4, WHAMMP3, DMC1, CFAP69, OR4K2, GRM6, SNX31, RP11-169L17.3, ERVW-1, TP63, PDE11A,
CFAP251, A2ML1, ZNF99, TRAPPC3L, GRM1, TMPRSS11B, CCDC144A, FGF13, PLEKHD1, CFL1P1, PGBD2, KIF6, SPTLC3, NXNL2, NPAP1, ZNF471, TPH2, AC008132.13, TPTE2P2, SCRG1, TIGD1, SUCLG2P4, SLC22A25, ASPA, AP002962.1,
FBXO15, UNC80, AP006285.1, AP006285.2, CACNG8, CACNB4, CCDC30, TECRL, OPRM1, SLC1A6, ARHGAP28, SPATA6L, ANKRD20A3P, CACNA1A, RP11-74M13.4, KIR3DX1, RP11-266L9.1, ZPBP2, CYB5R5, NTRK3, TTC7B, FAM227A, KCNV1, IQCF3, SERPINB10,
OR11A1, VN2R3P, TPRXL, RP11-762H8.2, SLC35D4, ZNF780A, ADAM32, ZFP82, OR9K1P, GTF2IP7, HYAL4, SRD5A1, PINLYP, CFAP107, AC027612.3, EFCAB10, XKR5, RP11-203I2.2, KLRD1, AKR1B15, RP11-339F13.2, SLFN12L, CYP4F8, EPPIN, APELA,
RP13-130D24.1, TOGARAM2, AC004076.7, SLC19A4P, RP11-77H9.1, PKD1L2, HTN1, UNC13C, PLA2G4D, TMEM213, CFAP74, INTU, SLITRK5, ZNF599, CIMIP5, ADGRD2, ZNF667, HRH4, TCTN1, CFAP221, ZNF829, SULT1C5P, AL022344.2, BSND, MCF2L2,
PSG6, RIPPLY3, TCAF2, OR7D2, ZFP42, MAGI2, RPS4XP5, HNRNPA1P54, ZNF333, RP11-484L7.2, ZC3H11D, PMCHL2, KIAA2012, SLC22A2, CCL16, GALR1, CFAP92, CYP27C1, LCLAT1, CTCFL, BEND6, KYNU, ZNF826P, KCNA7, GPR137C,
CCDC169, TMC2, SSTR2, ZNF430, WDR93, AL365202.1, KCNMB3, CLLU1, CCDC122, RP11-448N11.2, ZNF660, NANOG, SLC4A8, BPIFA4P, AP003068.18, CASP14, PALM2AKAP2, ZP2, CCDC81, UBE3AP2, SCD5, ST8SIA5, ADAMTS16, BTBD7P1, RORB,
ZNF559, AC008072.1, KCNB1, POU5F2, RP11-304C16.3, RP5-1000K24.2, FAM47E, DRC3, FOXL2NB, MTND4P11, CNR2, VRTN, EML6, CRISP1, ANKLE1, GSTT4, GTF2IP11, RP1, KCNJ14, CNGB1, ZNF480, MYCBPAP, ZSCAN30, RP11-531F16.3, ANKRD7,
SSX6P, RP11-200A13.1, EFCAB6, GLB1L3, CLN5, LDHAL6A, STK33, KCNU1, ZNHIT3, C2orf81, ZNF37A, SEC14L6, ZKSCAN3, HYDIN, ADAM29, NANOGP1, TNR, EFCAB3, HTRA4, PRAMEF14, SLC12A3, PLEKHA5, ZNF382, ACOXL, GRM7,
RP11-646I6.3, ZNF527, CEP41, WTIP, C1orf87, CTB-167G5.6, RP11-358L22.2, ZNF37BP, SPATA31D5P, CSMD3, TBC1D7, SCN3B, MYO1H, PLA2G2C, LRTM3, RP11-749H20.3, DENND2C, C1orf141, TGM5, SFXN2, SPAG17, CA6, ANKRD45, METTL6, DNAH5,
CXorf66, KCNH5, LECT2, AGBL1, ZNF562, OLAH, FUT2BP, SLC7A14, ZNF529, SHC4, ZNF285, YWHAQP5, XRCC2, C2orf92, ZYG11A, RILPL1, ZNF445, RDH16, PATE4, ASZ1, DNAJB7, ZDHHC15, FRK, SLC30A8, L2HGDH,
PCDHA4, RCN2, GOLGA8IP, ATP5F1AP10, RP11-510I21.1, TEX35, AL023806.1, ARGFXP2, FAM241A, RP11-44F14.1, DRC8, MTRFR, BEND2, RP11-453N18.1, RP11-90K18.1, RP11-99A14.1, MTO1, BMPR1B, ZNF626, RP11-241F15.3, SLC4A5, ANKRD20A19P, FAM228B, DUXA, RSKR
